phosphatidate cytidylyltransferase activity
Canis lupus familiaris, Gene Ontology annotations

Catalysis of the reaction: CTP + phosphatidate = diphosphate + CDP-diacylglycerol.

Identifier: GO:0004605
Synonyms: CDP-diacylglycerol synthase activity; CDP-diglyceride diphosphorylase activity; CDP-diglyceride pyrophosphorylase activity; CDP-diglyceride synthase activity
Parent terms: is a cytidylyltransferase activity
Aspect: molecular function
Evidence codes: IBA biological aspect of ancestor; IEA electronic annotation

Genes annotated directly (3):
- CDS1 (CDP-diacylglycerol synthase 1): enables, IEA; IBA
- CDS2 (CDP-diacylglycerol synthase 2): enables, IEA; IBA
- TAMM41 (TAM41 mitochondrial translocator assembly and maintenance homolog): enables, IEA; IBA
